# plant-type vacuole membrane

Organism: Homo sapiens
Source: Harmonizome dataset COMPARTMENTS Text-mining Protein Localization Evidence Scores
Set type: cellular component
Association: protein-cellular component associations from automated text-mining of biomedical literature
Measurement: association by text-mining

The lipid bilayer surrounding a vacuole that retains the same shape regardless of cell cycle phase. The membrane separates its contents from the cytoplasm of the cell. An example of this component is found in Arabidopsis thaliana. (Gene Ontology, GO_0009705)

Genes (101):
DNAH8, NLRX1, PPA1, MGAM, ATP11A, ATP12A, ATP4A, PCK2, PCK1, COL18A1, FAM220A, IGSF9, ZBTB25, GIPC1, UGP2, TPK1, ITGA2, A4GALT, SMPX, MLST8, ENTPD4, SLC6A16, SLC6A9, ACP3, SLC6A13,
SLC6A12, ABCC10, SLC6A14, NET1, SLC6A18, INTS1, SLC6A20, SLC6A17, RNF6, PPP3R2, SLC6A15, SLC6A11, SLC6A5, RPL18, SLC6A8, AQP8, NEGR1, PFKM, POLR3GL, ATP6V0B, RAPGEF1, AGK, AKAP5, ERH, PAH,
SOS2, GUSB, BNIP2, PRRC2A, ABCC3, HPGDS, MRPS7, PLA2G5, SLC6A3, CALM3, CALM2, CALM1, GYG1, SLC6A19, VPS39, SLC15A4, TCIRG1, PAPSS1, ATP6V0A1, SLC2A5, ATP6V0A2, G6PD, SMR3B, TOM1, TPCN1,
PLS1, ATP6V0C, SLC6A6, ZFYVE1, STAG2, YBX3, LOX, SLC25A6, SPHK2, AQP7, RHOA, WNT10A, SLC26A2, OMG, GH2, MRS2, VPS11, KIR2DL3, MGAT4C, AQP1, GLG1, CYB5R3, NTRK1, KCNMA1, MYL1,
CYP20A1
